Organism: Homo sapiens
Source: DisGeNET, all sources
Class: Disease or Syndrome

Score below 0.1, mostly text-mined (7):
CYP51A1, DEFB1, HK1, HSP90AA1, IFN1@, HM13, NLRP3

Disease: Protozoan Infections
UMLS: C0033740
